# Adenomatous Polyposis Coli

Organism: Homo sapiens
Source: Harmonizome dataset DisGeNET Gene-Disease Associations
Set type: disease
Association: gene-disease associations curated from genetic association studies
Measurement: genetic association by data aggregation from genome-wide association and other genetic association studies

Genes (559):
RET, BTRC, MICA, NELL1, MXD1, PROS1, GSTA1, NR0B1, EMP2, BAAT, CDX2, FBXW7, PIK3CD, CDK4, ITIH4, MT-CO1, ESR2, MMP1, AIF1, GFAP, MAPK8, VIP, PDGFB, KIF2A, LRG1,
PRDX2, MUC6, SAV1, NAT2, SST, MEN1, CHEK1, PPP1R1A, CSNK2B, GPRC5A, DNMT3B, MSH3, CCDC6, UGT1A3, PECAM1, KDR, MAD1L1, APC2, CCNH, CTSE, PAFAH1B1, FZD1, NME1, IL10, IHH,
POLD1, NOTCH1, AXIN1, GUCY2C, ABCB6, GAST, SLC9C2, CXCR4, MT-CO3, BMI1, TGFBR2, IL21, SFRP2, YWHAZ, BCL9, TCHP, FBXW11, HLTF, SYBU, FZD7, REG4, FMN1, CISD3, ALPP, HPGDS,
SCGB3A1, RDH5, GORASP1, SPATA13, KLF4, TBC1D9, VANGL1, CD44, CHEK2, PTGS2, LGALS4, EIF2S1, ESR1, DLD, HSF1, PRKDC, TNFRSF10A, MYC, PIK3CB, CYLD, MTOR, CTNNB1, IL1RN, SMAD4, HRAS,
OLFM4, FOSL1, F9, ERBB4, RPP14, MMP9, ATM, PRC1, LEF1, SNED1, MAPRE1, UBR5, RSU1, NLK, SLC9A9, MAPRE2, SFRP5, POLB, DMBT1, CDK2AP2, SLC5A5, MUC1, NLRP3, JRK, ODC1,
GTF2H3, RAN, SERPINE1, CDKN2B, MAPRE3, KLF6, SLC2A1, PTGER3, LAMTOR2, SYT1, RPE, TERT, PLA2G7, GCG, CLC, S100A9, AR, CDH13, PLB1, WNT5A, CEBPB, LNPEP, FAP, IL6, RUNX2,
SPEN, PSG9, ENPP7, LEP, EPHB2, GSTZ1, USP7, CHRM3, ANXA10, TNF, ALCAM, TFAP2A, MSH6, NRAS, RUVBL1, HLA-A, CDH10, F2R, GHR, WNK1, YAP1, EGFR, MLH1, PRKAA1, KIT,
H2AX, AMER2, CEACAM1, LGR5, GSTT1, LCN2, CDK1, CASP1, F5, PROC, REEP5, GPSM2, IFNG, CLASP2, TRIM21, CSF2RB, FOXO1, PLG, LOX, DNMT1, ARHGEF2, FER, COL18A1, ANAPC5, TMEM9,
C9orf72, HNF4A, SND1, FZD2, LATS2, CTNND1, CADM1, SOAT1, PRKN, PLAA, TFF1, RMDN3, ALK, APBA1, NOD2, PAX6, IL6ST, POLE, SLCO2A1, PRKAB1, PLA2G1B, MBD2, RBP4, ALDH1A3, TLR4,
AMER1, DVL2, DLG4, DNMT3A, CHUK, LARS1, GSTM1, TNFRSF10B, STK11, ILK, BCL2L11, PIK3CA, TFF3, SP1, YBX3, IL22, GLB1, AXIN2, BMPR1A, GSS, MAGEH1, BCL2, KCNH2, CD24, PALB2,
RPS20, RLBP1, PIK3CG, DKK3, GRIN2A, TGFB1, PCNA, PLA2G4A, SIAH1, PMP22, BIRC5, KRAS, SRP19, HSPA5, PLA2G6, LDLR, LRP5, SLC12A3, SMUG1, NR3C1, TNFSF9, WNT2, CBR1, CCL2, PLEK,
PPARG, RARRES1, CD36, TNKS, DEFB1, RARB, DLL1, WNT3A, PMS2, SLC25A24, BRCA2, BLM, HOXA10, AMER3, RASSF1, FZD3, BRAF, PTGDR, SCHIP1, AAGAB, APOA1, CHFR, CAV1, CBLL2, CSNK2A2,
MIA, MGMT, PTGES, ERBB2, IAPP, RAC1, RASGRF1, COX7A2L, PLCG2, TP53, ADH1C, KIF3B, SFRP1, LRP6, ATP2A3, WT1, TSPO, ANXA5, MAPK3, APOE, EPHB3, NDC80, SCRIB, PDIK1L, PKD2,
CYGB, IFNA13, PYY, EEF1G, RAPH1, TRAF1, MAPT, BRCA1, PAQR3, TNFRSF9, PTCH1, AFP, NR1H4, PRKAA2, GSTP1, CBS, APBA2, GEN1, FOS, SOS1, ALOX15, APOH, MUC5B, TMEFF2, SLC25A19,
HDAC2, CDC73, AKT1, RMDN1, MMP3, APC, CXCL8, ATXN1, FEN1, MUL1, IRS2, TESC, EPHB4, DKK1, TAC1, DIO2, NGF, ZC3H12D, ARID2, MTHFR, PTGS1, RUNX3, CTNNBIP1, LRRC59, HPGD,
AFAP1, MED15, RPIA, ROCK2, MISP, NAT1, CDKN2A, FMO3, PALLD, TIMP1, PLA2G10, CEACAM5, IGF2, IRF1, CDKN1A, MDM2, FANCB, RMDN2, RHBDF1, XPO1, TSC1, CD82, PDGFA, ALB, RELA,
IL17RA, PHGDH, RB1, MMP14, CCNB1, COL4A2, MIB1, KLK3, MKRN1, TNMD, BGN, DAPK1, MT-CO2, SUB1, ABCC1, NTHL1, KIDINS220, LYPD1, STRN, COL2A1, GSN, POTEF, EPO, ZEB1, FOXP1,
TCF4, PPARD, SLC25A21, SGSM3, FLT4, GSK3B, XPR1, CDH7, CTBP1, KLRC4-KLRK1, SGK1, TSPAN4, CCND1, DAB2, OLIG2, AURKB, FUT4, IQGAP1, USF1, WNT1, LILRB1, ARHGEF4, GREM1, LCT, EIF2S3,
MLH3, MCC, WNT10B, PLA2G2A, SOX9, NUDT1, PSMD10, MRC1, NOS2, PSAT1, SMPD1, GUSB, PARP1, CALR, SOCS1, UPK1B, VASP, PKHD1, PRKAR1A, NR3C2, FAT1, MPZ, HEY2, DCC, B2M,
ZBED3, GALNT12, BID, MKI67, LATS1, CASP3, MSI1, STAT6, STAT1, SOD2, NF2, LRPPRC, NR0B2, ATXN2, HLA-C, KIF3A, CDC42, NF1, CNTN1, MUTYH, HSP90AA1, VEGFA, DNAJA3, ARID1A, STAT3,
OGG1, PRSS1, ORM1, ANKS1B, TAS2R38, PTEN, PRX, AGER, ELAVL2, VHL, IFNA1, CDH1, COL11A1, ABCB1, VTN, XPNPEP1, KLRK1, SHOX2, B3GNT6, FHIT, PPM1L, CYP26A1, PMS1, USF2, SLC2A4RG,
CLU, PITX2, HMGA1, NES, ATAD1, HIPK2, MMP7, MFSD2A, NTF3, FZD5, PLK1, CSF2, HIF1A, TCF7L2, RB1CC1, FMR1, KRT20, MSH2, CCNE1, WNT11, WIF1, ADAM23, TFDP1, CYP2A7, IL15,
EIF2S2, ACTB, CD55, MET, BAX, SF3B6, ANAPC1, SMAD3, TTR

Link: https://www.disgenet.org/browser/0/1/0/C0032580
